# autosomal recessive congenital ichthyosis 4A

Organism: Drosophila melanogaster
Source: Alliance of Genome Resources disease annotations
Evidence codes: IEA electronic annotation

An autosomal recessive congenital ichthyosis characterized by generalized ichthyosis and ectropion that has material basis in homozygous or compound heterozygous mutation in the ABCA12 gene on chromosome 2q35.

Associated genes (1):
- ldd (lipid droplet defective): implicated via orthology, IEA based on ABCA12 (Hsa)

Identifier: DOID:0060712
Synonyms: ARCI4A; Ichthyosis congenita 2B; ichthyosis congenita IIB; ICR2B; lamellar ichthyosis 2; lamellar ichthyosis, type 2
Parent terms: is a autosomal recessive congenital ichthyosis
